Organism: Drosophila melanogaster
Source: Alliance of Genome Resources curated wild-type expression

Genes expressed here (1):
- Or7a (Odorant receptor 7a): (adult stage, in situ reporter) PMID:37782557; (adult stage, in situ reporter) PMID:16139208; 2 more

Structure: adult olfactory receptor neuron Or7a
Adult olfactory receptor neuron (ORN) that expresses Or7a (Benton et al., 2025). Its dendrite transduces signals from antennal basiconic sensillum ab4 and it responds to E2-hexenal and E2-hexenol (Benton et al., 2025). It innervates antennal lobe glomerulus DL5, bilaterally (Benton et al., 2025). It develops from an Nba precursor (Benton et al., 2025). There are approximately 20 of these on each side (Grabe et al., 2016; Benton et al., 2025).
Identifier: FBbt:00067005
Synonyms: adult ORN Or7a; odorant receptor neuron Or7a; ORN (Or7a); ORN ab4A; ORN_DL5
Parent terms: is a antennal olfactory receptor neuron of basiconic sensillum; is a bilateral antennal lobe receptor neuron
